negative regulation of quinolinate biosynthetic process
Gallus gallus, Gene Ontology annotations

Any process that stops, prevents or reduces the frequency, rate or extent of quinolinate biosynthetic process.

Identifier: GO:1904985
Synonyms: down regulation of quinolinate anabolism; down regulation of quinolinate biosynthesis; down regulation of quinolinate biosynthetic process; down regulation of quinolinate formation; down regulation of quinolinate synthesis; down-regulation of quinolinate anabolism
Parent terms: is a negative regulation of biosynthetic process; is a negative regulation of small molecule metabolic process; is a regulation of quinolinate biosynthetic process
Regulates: negatively regulates quinolinate biosynthetic process
Aspect: biological process
Evidence codes: IEA electronic annotation

Genes annotated directly (1):
- ACMSD (aminocarboxymuconate semialdehyde decarboxylase): involved in, IEA
